microRNA set: response to amyloid-beta (GO:1904645)
Species: Rattus norvegicus
Database: miEAA, GO Annotations mature

microRNAs (1):
rno-miR-200c-3p
